riboflavin metabolic process
Schizosaccharomyces pombe, Gene Ontology annotations

The chemical reactions and pathways involving riboflavin (vitamin B2), the precursor for the coenzymes flavin mononucleotide (FMN) and flavin adenine dinucleotide (FAD).

Identifier: GO:0006771
Synonyms: riboflavin metabolism; vitamin B2 metabolic process; vitamin B2 metabolism; vitamin G metabolic process; vitamin G metabolism
Parent terms: is a flavin-containing compound metabolic process
Child terms with annotated genes: riboflavin biosynthetic process (8)
Aspect: biological process
Evidence codes: IBA biological aspect of ancestor

Genes annotated directly (1):
- fmn1 (riboflavin kinase Fmn1): involved in, IBA

Further genes annotated to more specific terms (7):
- rib1 (GTP cyclohydrolase)
- rib2 (bifunctional CMP deaminase family methyltransferase/riboflavin-specific deaminase)
- rib3 (3,4-dihydroxy-2-butanone 4-phosphate synthase)
- rib4 (6,7-dimethyl-8-ribityllumazine synthase)
- rib5 (riboflavin synthase Rib5)
- rib7 (5-amino-6-(5-phosphoribosylamino) uracil reductase)
- urg1 (GTP cyclohydrolase II)
